Organism: Homo sapiens
Source: Human Phenotype Ontology gene annotations

Genes with this phenotype in their diseases (3):
- MTX2 (metaxin 2): mandibuloacral dysplasia progeroid syndrome (OMIM:619127, 1/7)
- PAPPA2 (pappalysin 2): Short stature, Dauber-Argente type (OMIM:619489, 4/5)
- TAPT1 (transmembrane anterior posterior transformation 1): complex lethal osteochondrodysplasia (OMIM:616897)

Phenotype: Decreased fibular diameter
Reduced width of the cross sectional diameter of the fibula.
Identifier: HP:0031107
Synonyms: Thin fibula
Parent terms: is a Abnormal fibula morphology
